apobec3g
Homo sapiens, Harmonizome dataset GeneRIF Biological Term Annotations

apolipoprotein B mRNA editing enzyme, catalytic polypeptide-like 3G. This gene is a member of the cytidine deaminase gene family. It is one of seven related genes or pseudogenes found in a cluster, thought to result from gene duplication, on chromosome 22. Members of the cluster encode proteins that are structurally and functionally related to the C to U RNA-editing cytidine deaminase APOBEC1. It is thought that the proteins may be RNA editing enzymes and have roles in growth or cell cycle control. The protein encoded by this gene has been found to be a specific inhibitor of human immunodeficiency virus-1 (HIV-1) infectivity. [provided by RefSeq, Jul 2008] (NCBI Entrez Gene Database, 60489)

Set type: biological term
Association: gene-biological term associations from literature-supported statements describing functions of genes
Measurement: association by literature curation

Genes (38):
AGO2, AICDA, APEX1, APOBEC1, APOBEC3A, APOBEC3B, APOBEC3C, APOBEC3D, APOBEC3F, APOBEC3G, APOBEC3H, BST2, CBFB, CCL20, CCR5, CCR6, CCR7, CD40, CEBPB, CUL5, DEFB4A, DND1, ELOB, ELOC, IFNA1,
IL15, IL2, IL7, MOV10, NGF, PIN1, PSIP1, PTPRC, RN7SL1, SAMHD1, TRIM5, UBA2, UNG
